Organism: Homo sapiens
Source: CellMarker 2.0
Tissue: Kidney
Condition: normal

Marker genes (7):
- CD3D (CD3 delta subunit of T-cell receptor complex): experiment (PMID 31604275)
- FCGR3A (Fc gamma receptor IIIa): experiment (PMID 31604275)
- LYZ (lysozyme): experiment (PMID 31604275)
- MS4A1 (membrane spanning 4-domains A1): experiment (PMID 31604275)
- NKG7 (natural killer cell granule protein 7): experiment (PMID 31604275)
- PTPRC (protein tyrosine phosphatase receptor type C): experiment (PMID 31604275)
- TPSB2 (tryptase beta 2): experiment (PMID 33568476)

Cell type: Immune cell, Kidney
Cell Ontology: CL:0000738
Papers: Spatiotemporal immune zonation of the human kidney. Science (New York, N.Y.) 2019 (PMID 31604275) | Molecular characterization of the human kidney interstitium in health and disease. Science advances 2021 (PMID 33568476)
